Compound: CS-526
Species: Homo sapiens
Database: Probes & Drugs

Targets (5):
- CYP2D6 (cytochrome P450 family 2 subfamily D member 6 (gene/pseudogene)): biochemical pActivity 5.36
- CYP3A4 (cytochrome P450 family 3 subfamily A member 4): biochemical pActivity 5.22
- CYP2C19 (cytochrome P450 family 2 subfamily C member 19): biochemical pActivity 5.29
- CYP2C9 (cytochrome P450 family 2 subfamily C member 9): biochemical pActivity 6.1
- CYP1A2 (cytochrome P450 family 1 subfamily A member 2): biochemical pActivity 5.92
